# GOBP_REGULATION_OF_DEFENSE_RESPONSE_TO_BACTERIUM

Organism: Homo sapiens
Source: MSigDB 2026.2.Hs, GO biological process

regulation of defense response to bacterium

Members (18):
ARG2 CYBA DUOX1 EMILIN1 EMILIN2 FOXP1 GRN HAVCR2 KLK3 MAPKBP1 MIR181B1 MMRN2 NLRP10 PGC PIM1 SIGLEC16 SPINK5 SYT11

Exact source: GO:1900424
